GO term: protein-folding chaperone binding
Species: Xenopus tropicalis
Database: Gene Ontology annotations
Description: Binding to a chaperone protein, a class of proteins that bind to nascent or unfolded polypeptides and ensure correct folding or transport.
Identifier: GO:0051087
Synonyms: chaperone protein binding
Parent terms: is a protein binding
Child terms with annotated genes: Hsp70 protein binding (16)
Aspect: molecular function
Evidence codes: IBA biological aspect of ancestor; IEA electronic annotation; ISS sequence or structural similarity

Genes annotated directly (1):
- ficd (FIC domain containing): enables, ISS

Genes annotated directly: enables, IEA (10):
hscb, bag4, ahsa1, dnaaf6, bag2, grpel1, sugt1, bag3, dnajc10, grpel2

Genes annotated directly: enables, IEA; IBA (4):
- bag1 (BAG cochaperone 1)
- bag5 (BAG cochaperone 5)
- cdc37 (cell division cycle 37)
- timm44 (translocase of inner mitochondrial membrane 44 homolog)

Genes annotated directly: enables, IBA (21):
- cdkn1b (cyclin-dependent kinase inhibitor 1B (p27, Kip1))
- ubl4a (ubiquitin like 4A)
- stub1 (STIP1 homology and U-box containing protein 1, E3 ubiquitin protein ligase)
- hspe1 (heat shock protein family E (Hsp10) member 1)
- dnajb5 (DnaJ heat shock protein family (Hsp40) member B5)
- dnajc3 (DnaJ heat shock protein family (Hsp40) member C3)
- hspd1 (heat shock protein family D (Hsp60) member 1)
- dnaja1 (DnaJ heat shock protein family (Hsp40) member A1)
- dnaja4.2 (DnaJ (Hsp40) homolog, subfamily A, member 4, gene 2)
- dnaja4 (DnaJ heat shock protein family (Hsp40) member A4 gene 1)
- fnip2 (folliculin interacting protein 2)
- dnajb13 (DnaJ heat shock protein family (Hsp40) member B13)
- XB22063322 (provisional ortholog of DnaJ heat shock protein family (Hsp40) member C3)
- dnaja2 (DnaJ heat shock protein family (Hsp40) member A2)
- ptges3 (prostaglandin E synthase 3)
- dnajb9 (DnaJ heat shock protein family (Hsp40) member B9)
- ptges3l (prostaglandin E synthase 3 like)
- pfdn6 (prefoldin subunit 6)
- dnajb4 (DnaJ heat shock protein family (Hsp40) member B4)
- dnlz (DNL-type zinc finger)
- fnip1 (folliculin interacting protein 1)

Further genes annotated to more specific terms (11):
dnajb12, dnajb14, dnajb2, dnajb6, dnajc18, dnajc2, hikeshi, pacrg, rnf207, st13, ttc4
